# gingivitis

Organism: Homo sapiens
Source: Harmonizome dataset DISEASES Text-mining Gene-Disease Association Evidence Scores
Set type: disease
Association: gene-disease associations from automated text-mining of biomedical literature
Measurement: association by text-mining

Genes (138):
SERPINF2 SMARCA4 SMARCA2 MMP8 IL1B LPO CD79A ELANE GPI CD4 LTF LYZ OPRPN TIMP1 CST4 UTP3 GUSB IL1A DEDD HSPB7 MPO MMP13 ALPG ALPP ALPL
CTSG GIN1 CRP GOT1 MMP1 MMP9 GOT2 OSM KCNK6 JMJD6 SERPINB2 CAMP TNFRSF11B NT5M IL6 PLG IL18 SERPINA1 TNF SPAG5 ALB TLR4 ICAM1 SLPI SNRPD2
MMP14 FN1 MMP2 OAT CD19 AZU1 CTSB CST3 HSPD1 IL4 DEFB1 OR5K1 FURIN DNPH1 DEFB4A MMP3 IL11 NLRP2 ERCC8 USB1 TLR2 SLC37A4 CXCL8 TIMP2 TIA1
PIK3CG SLC20A2 TBX22 CMAS CTPS1 ACP3 IMPA1 BSG TSPAN7 AMY1C AMY1B AMY1A TMBIM6 GPX3 CTSK CTSC CFB AMBN CD83 TNFSF11 PPAN TGFB1 CTSD CD68 S100A9
MMP26 ERCC6 MANBA SELL GLA CTSS ZBTB48 PLAT CCL2 B3GAT1 ITGAL WASF3 PTGES ENO3 CSF3 ALLC BGN PTGIR ADAM8 MED28 LAP3 CTRL DOCK8 CD1D TMPO
S100A8 MMP7 SDC4 SEMG1 SELE INS S100A2 SAT1 KLK11 NPTXR ITGAM ABO HEXD
